Zfp952
Mus musculus, miEAA, miRTarBase mature

microRNAs (6):
mmu-miR-1199-5p, mmu-miR-1927, mmu-miR-1954, mmu-miR-5106, mmu-miR-759, mmu-miR-804
